Organism: Rattus norvegicus
Source: Gene Ontology annotations
Aspect: molecular function
Evidence codes: IBA biological aspect of ancestor; IDA direct assay; IEA electronic annotation; ISO sequence orthology; ISS sequence or structural similarity

Genes annotated directly (1):
- Atic: enables, IDA PMID:9332377; IEA; ISS; IBA; 1 more

GO term: phosphoribosylaminoimidazolecarboxamide formyltransferase activity
Catalysis of the reaction: 10-formyltetrahydrofolate + 5'-phosphoribosyl-5-amino-4-imidazolecarboxamide = tetrahydrofolate + 5'-phosphoribosyl-5-formamido-4-imidazolecarboxamide.
Identifier: GO:0004643
Parent terms: is a hydroxymethyl-, formyl- and related transferase activity
